# Mpv17

Organism: Mus musculus
Source: miEAA, miRTarBase mature

microRNAs (27):
mmu-miR-105, mmu-miR-1197-3p, mmu-miR-129-1-3p, mmu-miR-129-2-3p, mmu-miR-150-5p, mmu-miR-291a-3p, mmu-miR-294-3p, mmu-miR-295-3p, mmu-miR-302a-3p, mmu-miR-302b-3p, mmu-miR-302d-3p, mmu-miR-3064-5p, mmu-miR-3085-3p, mmu-miR-3087-3p, mmu-miR-3097-3p, mmu-miR-3101-5p, mmu-miR-3110-5p, mmu-miR-329-3p, mmu-miR-3470b, mmu-miR-3473c, mmu-miR-362-3p, mmu-miR-466g, mmu-miR-509-5p, mmu-miR-5125, mmu-miR-5127,
mmu-miR-692, mmu-miR-717
